Organism: Macaca mulatta
Source: Gene Ontology annotations
Aspect: biological process
Evidence codes: IEA electronic annotation

Genes annotated directly (1):
- CYP3A43 (cytochrome P450 family 3 subfamily A member 43): involved in, IEA

Further genes annotated to more specific terms (1):
CES2

GO term: alkaloid catabolic process
The chemical reactions and pathways resulting in the breakdown of alkaloids, nitrogen containing natural products not otherwise classified as peptides, nonprotein amino acids, amines, cyanogenic glycosides, glucosinolates, cofactors, phytohormones or primary metabolites (such as purine or pyrimidine bases).
Identifier: GO:0009822
Synonyms: alkaloid breakdown; alkaloid catabolism; alkaloid degradation
Parent terms: is a catabolic process; is a alkaloid metabolic process
Child terms with annotated genes: cocaine catabolic process (1); isoquinoline alkaloid catabolic process (1)
